SGF29 (Saccharomyces cerevisiae): relations recorded in curated interaction databases

SGF29 interacts with ADA2 (IntAct/BioGRID) [PMID 12052880, 14718168, 15506919, 15657442, 16429126, 16554755 and 6 more]; ADH1 (IntAct/BioGRID) [PMID 21734642]; ARR1 (BioGRID) [PMID 22875988]; CCR4 (BioGRID) [PMID 29158339]; CCT7 (BioGRID) [PMID 24307402]; CCT8 (BioGRID) [PMID 24307402]; CCZ1 (IntAct/BioGRID) [PMID 21734642]; CHD1 (BioGRID) [PMID 15647753]; CNA1 (IntAct/BioGRID) [PMID 21734642]; EAF1 (IntAct) [PMID 16429126]; FAS1 (BioGRID) [PMID 24307402]; GAR1 (IntAct/BioGRID) [PMID 21734642]; HAP2 (IntAct) [PMID 21179020]; HSF1 (IntAct/BioGRID) [PMID 21734642]; IDH2 (BioGRID) [PMID 24307402]; MED1 (IntAct) [PMID 16429126]; MED11 (IntAct) [PMID 16429126]; MED4 (IntAct) [PMID 16429126]; MED6 (IntAct) [PMID 16429126]; MED7 (IntAct) [PMID 16429126]; MED8 (IntAct) [PMID 16429126]; MRPL22 (IntAct/BioGRID) [PMID 21734642]; NET1 (IntAct/BioGRID) [PMID 21734642]; NOP58 (IntAct/BioGRID) [PMID 21734642]; PDB1 (BioGRID) [PMID 24307402].
SGF29 interacts with RPL18A (IntAct) [PMID 16429126]; RPL30 (IntAct) [PMID 16429126]; RPL35A (IntAct) [PMID 16429126]; RPN1 (BioGRID) [PMID 24307402]; RPS17B (IntAct) [PMID 16429126]; SNU13 (IntAct/BioGRID) [PMID 21734642]; SOD2 (IntAct/BioGRID) [PMID 21734642]; SSA2 (IntAct) [PMID 16429126]; TAF1 (IntAct/BioGRID) [PMID 16429126, 16554755, 22875988]; TAF10 (IntAct/BioGRID) [PMID 12052880, 15506919, 16429126, 16554755, 21734642, 25441028]; TAF11 (IntAct) [PMID 16429126, 16554755]; TAF12 (IntAct/BioGRID) [PMID 12052880, 15506919, 16429126, 16554755, 21734642, 24307402 and 1 more]; TAF13 (IntAct) [PMID 16554755]; TAF3 (IntAct) [PMID 16429126, 16554755]; TAF4 (IntAct) [PMID 16429126, 16554755]; TAF5 (IntAct/BioGRID) [PMID 12052880, 15506919, 16429126, 16554755, 21734642, 24307402 and 1 more]; TAF6 (IntAct/BioGRID) [PMID 11805826, 12052880, 14718168, 15506919, 15657441, 16429126 and 4 more]; TAF7 (IntAct) [PMID 16429126, 16554755]; TAF9 (IntAct/BioGRID) [PMID 12052880, 15506919, 16429126, 16554755, 21734642, 25441028 and 2 more]; TCP1 (BioGRID) [PMID 24307402]; TRA1 (IntAct/BioGRID) [PMID 15506919, 16429126, 20489023, 21734642, 24307402, 25441028]; YAP1 (IntAct/BioGRID) [PMID 16429126, 21734642].
SGF29 is in a complex with ADA2 (IntAct) [PMID 10422263, 12186975, 14681455, 14718168, 15260971, 15647753]; CHD1 (IntAct) [PMID 10422263, 12186975, 14681455, 14718168, 15260971, 15647753]; TAF10 (IntAct) [PMID 10422263, 12186975, 14681455, 14718168, 15260971, 15647753]; TAF12 (IntAct) [PMID 10422263, 12186975, 14681455, 14718168, 15260971, 15647753]; TAF5 (IntAct) [PMID 10422263, 12186975, 14681455, 14718168, 15260971, 15647753]; TAF6 (IntAct) [PMID 10422263, 12186975, 14681455, 14718168, 15260971, 15647753]; TAF9 (IntAct) [PMID 10422263, 12186975, 14681455, 14718168, 15260971, 15647753]; TRA1 (IntAct) [PMID 10422263, 12186975, 14681455, 14718168, 15260971, 15647753].